Organism: Homo sapiens
Source: miEAA, miRPathDB Reactome mature

microRNAs (11):
- hsa-miR-186-5p
- hsa-miR-200a-3p
- hsa-miR-208a-3p
- hsa-miR-208b-3p
- hsa-miR-324-5p
- hsa-miR-331-3p
- hsa-miR-488-3p
- hsa-miR-615-3p
- hsa-miR-651-3p
- hsa-miR-653-5p
- hsa-miR-92a-3p

microRNA set: Degradation of AXIN
